# MP:0002391 abnormal Peyer's patch germinal center morphology

Organism: Mus musculus
Source: Enrichr library MGI Mammalian Phenotype 2017
Set type: genes associated with a phenotype

Genes (16):
- Bcl3 (B cell leukemia/lymphoma 3)
- Ccr6 (C-C motif chemokine receptor 6)
- Pou2af1 (POU domain, class 2, associating factor 1)
- Igkc (immunoglobulin kappa constant)
- Ptpn22 (protein tyrosine phosphatase, non-receptor type 22 (lymphoid))
- Prkcd (protein kinase C, delta)
- Cacnb4 (calcium channel, voltage-dependent, beta 4 subunit)
- Foxn1 (forkhead box N1)
- Stk4 (serine/threonine kinase 4)
- Cyld (CYLD lysine 63 deubiquitinase)
- Bcl6 (B cell leukemia/lymphoma 6)
- Mir155 (microRNA 155)
- Tnf (tumor necrosis factor)
- Nfkb1 (nuclear factor of kappa light polypeptide gene enhancer in B cells 1, p105)
- Pik3cd (phosphatidylinositol-4,5-bisphosphate 3-kinase catalytic subunit delta)
- Nfkb2 (nuclear factor of kappa light polypeptide gene enhancer in B cells 2, p49/p100)
